# regulation of cell proliferation (GO:0042127)

Organism: Drosophila melanogaster
Source: FlyEnrichr library GO Biological Process 2018
Set type: genes annotated to a Gene Ontology biological process

Genes (140):
- Abl (Abl tyrosine kinase)
- Ack (Activated Cdc42 kinase)
- Adgf-A (Adenosine deaminase-related growth factor A)
- Adgf-D (Adenosine deaminase-related growth factor D)
- Akt (Akt kinase)
- Atu (Another transcription unit)
- Axud1 (AXIN1 up-regulated 1)
- Bgb (Big brother)
- boi (brother of ihog)
- brat (brain tumor)
- Bro (Brother)
- Btk (Bruton tyrosine kinase)
- btl (breathless)
- bun (bunched)
- cad (caudal)
- Cad96Ca (Cadherin 96Ca)
- Cat (Catalase)
- Cbl (Cbl proto-oncogene)
- Cdk2 (Cyclin-dependent kinase 2)
- CG10336 (uncharacterized protein)
- CG10738 (uncharacterized protein)
- CG13284 (uncharacterized protein)
- CG17059 (uncharacterized protein)
- CG3277 (uncharacterized protein)
- CG5033 (uncharacterized protein)
- chico (chico)
- conu (conundrum)
- cpo (couch potato)
- Cul5 (Cullin 5)
- CycA (Cyclin A)
- CycB (Cyclin B)
- CycB3 (Cyclin B3)
- CycD (Cyclin D)
- CycE (Cyclin E)
- CycG (Cyclin G)
- CycJ (Cyclin J)
- DCTN3-p24 (Dynactin 3, p24 subunit)
- DENR (Density regulated protein)
- Dif (Dorsal-related immunity factor)
- dl (dorsal)
- Delta (delta)
- dlg1 (discs large 1)
- dlt (discs lost)
- dome (domeless)
- dpp (decapentaplegic)
- Dref (DNA replication-related element factor)
- Dronc (Death regulator Nedd2-like caspase)
- dsf (dissatisfaction)
- E2f1 (E2F transcription factor 1)
- EcR (Ecdysone receptor)
- Egfr (Epidermal growth factor receptor)
- ex (expanded)
- ey (eyeless)
- FER (FER tyrosine kinase)
- Fmr1 (Fragile X messenger ribonucleoprotein 1)
- foxo (forkhead box, sub-group O)
- ft (fat)
- gig (gigas)
- ham (hamlet)
- hay (haywire)
- hfp (half pint)
- hh (hedgehog)
- hop (hopscotch)
- hpo (hippo)
- Hsp83 (Heat shock protein 83)
- Idgf2 (Imaginal disc growth factor 2)
- Ilp2 (Insulin-like peptide 2)
- InR (Insulin-like receptor)
- Jra (Jun-related antigen)
- Kr (Kruppel)
- Krn (Keren)
- l(2)gl (lethal (2) giant larvae)
- l(3)mbt (lethal (3) malignant brain tumor)
- Lam (Lamin)
- Lnk (Lnk)
- Madm (MLF1-adaptor molecule)
- Mer (Merlin)
- mi (minus)
- Mkp3 (Mitogen-activated protein kinase phosphatase 3)
- Mlf (Myelodysplasia/myeloid leukemia factor)
- Mnn1 (Menin 1)
- Moe (Moesin)
- Myb (Myb oncogene-like)
- N (Notch)
- Nos (Nitric oxide synthase)
- Ns1 (Nucleostemin 1)
- Nup358 (Nucleoporin 358kD)
- Nurf-38 (Nucleosome remodeling factor - 38kD)
- p53 (p53)
- pan (pangolin)
- Pi3K21B (Pi3K21B)
- Pi3K92E (Phosphatidylinositol 3-kinase 92E)
- Pkc53E (Protein C kinase 53E)
- Pkc98E (Protein C kinase 98E)
- pnt (pointed)
- pont (pontin)
- pros (prospero)
- Pten (Phosphatase and tensin homolog)
- Ptp61F (Protein tyrosine phosphatase 61F)
- Pvf1 (PDGF- and VEGF-related factor 1)
- Rab5 (Rab5)
- Raf (Raf oncogene)
- Rbf (Retinoblastoma-family protein)
- RecQ4 (RecQ4 helicase)
- rept (reptin)
- rl (rolled)
- RpS21 (Ribosomal protein S21)
- RyR (Ryanodine receptor)
- sav (salvador)
- scrib (scribble)
- sds22 (sds22)
- shn (schnurri)
- Sin3A (Sin3A)
- sls (sallimus)
- Smox (Smad on X)
- smp-30 (Senescence marker protein-30)
- Sod2 (Superoxide dismutase 2 (Mn))
- Sox15 (Sox box protein 15)
- spi (spitz)
- Sps1 (Selenophosphate synthetase 1)
- Src42A (Src oncogene at 42A)
- Src64B (Src oncogene at 64B)
- Stat92E (Signal-transducer and activator of transcription protein at 92E)
- stg (string)
- Syx7 (Syntaxin 7)
- Tango9 (Transport and Golgi organization 9)
- TfAP-2 (Transcription factor AP-2)
- Tie (Tie-like receptor tyrosine kinase)
- Tsc1 (Tsc1)
- upd3 (unpaired 3)
- Utx (Utx histone demethylase)
- Uvrag (UV-resistance associated gene)
- vg (vestigial)
- vito (viriato)
- vn (vein)
- vsg (visgun)
- Wnt4 (Wnt oncogene analog 4)
- Wsck (wsck)
- wts (warts)
- Xrp1 (Xrp1)
